Organism: Homo sapiens
Source: Harmonizome dataset DepMap CRISPR Gene Dependency
Set type: cell line
Association: gene-cell line associations by sensitivity of cell line to gene knockdown
Measurement: relative cell proliferation

Genes (1158):
SPATA6L, MPL, NLRP8, PRKG2, RLN2, RANBP6, DZANK1, RDH11, DAOA, DPY19L3, KRTAP22-1, GFI1B, PPP1R3G, OSCAR, HIF1A, DNAJC5, CST5, CFTR, TMEM135, P2RY13, NOX1, TOPORS, NPTN, GREB1, ITM2A,
IRAK3, ZDHHC13, TFR2, PAFAH1B3, CA13, PHKA2, GRXCR2, PTS, CDC37L1, GCNT1, RIGI, TMEM59, PARP3, FDXACB1, RLN1, NOG, UTS2B, SLC4A4, EDIL3, KHDRBS2, TBX22, SLC6A15, ZSWIM3, NDFIP2, TMTC2,
CARD16, ECHDC3, SIX4, FZD6, ACTL10, SLC46A3, RAB3D, NR0B1, GABBR2, PLIN2, TES, CFAP96, CAPN12, TGFB1I1, UBE2E3, STK24, RNF144A, PDK3, CADPS2, PCDHA11, PDIA6, LPXN, APOL2, TMBIM4, CFAP221,
LY9, SLC39A6, DNAH3, HSPB3, NSG1, PROP1, HSPA4L, GPATCH2L, GALNT10, STEAP1, EMSY, SAGE1, HECTD2, PRDX4, MRC1, COL10A1, ARSH, AFAP1L1, GP1BA, ZNF419, FAM111B, FAM124A, DCAF8L2, SVOPL, ANKRD37,
GPR143, KRTAP20-3, STK17A, NECAB2, RHCG, MOCS2, TNC, NMRAL1, NME7, DDX53, KLF1, ANKRD45, LONRF3, SNX21, PTGER3, ASRGL1, ZFPM1, POGLUT1, IFFO1, HOXB8, ELFN2, NR2C1, TLR6, VSTM4, GLIPR1,
SLC35E3, UGGT2, OR5M1, RAB15, COL6A3, PIERCE2, GPR171, RASSF1, TNS1, C9, TYROBP, ANKRD9, CCDC178, TPBGL, ABCG1, HBP1, SPAG8, TESK1, MBD4, PCDHB6, RPUSD1, FAM13B, NIPSNAP3A, RRP8, LRP2,
OR6C76, INPP5E, VWA3A, WHRN, EPN2, PAX6, ZNF324, DNAH5, NUAK2, PHLPP2, GLS2, ASCL4, RUNX1, KCNK16, TAL1, TSC22D1, CNTN1, HOXB4, FOXD2, C19orf81, HTR1A, RGS16, CDK5RAP2, RO60, SERPING1,
TCERG1L, CENPB, MTHFS, METTL24, TACR1, TGM5, PTPN21, SLC36A1, ZNF708, RAB5B, SLC27A2, FAM9A, LONRF1, CDK19, OR1N1, NKG7, DAPK1, TGFBR3L, SPTSSB, TJP2, FNDC10, GSE1, PABPC1L, ERO1A, ZNF286A,
GOPC, P2RX3, P4HA3, H3C10, POFUT4, PWWP2A, PLAGL2, INSYN2A, UGT3A1, GYPE, HMGB4, SHTN1, MEIOB, TMEM260, FBXL15, DEFA4, DNAH7, SLC2A14, LYPD6B, NEMP2, VWA5B2, ARHGAP31, ASPH, BCO2, MATN4,
RSPH1, LAMC1, SERINC3, ICOS, ITIH6, WDR54, FAN1, GATD3, PGM1, GIMAP2, CSNK1A1L, RAD54L2, KIAA1549, ZNF785, KCNA3, TYRP1, OSM, CCDC177, CSNK2A2, STK17B, GABRE, PPM1N, ACVR1, CNTN6, KANSL1L,
UHRF2, PPM1E, PAPPA, H1-8, SLC5A7, FUT9, FGD5, BLOC1S1, WDR19, TYR, ZDHHC9, KCNT2, PHF7, STK31, PARP15, TNFSF9, GALC, TBC1D31, GDPD4, DAGLB, DFFB, OBI1, TMPRSS11F, PPP1R14A, B9D2,
MACC1, PKDCC, C8orf82, HHLA2, GNGT1, TNRC18, ZNF865, CHST7, MUC17, FBLN1, AFM, SPACA1, WIPF2, TRIM32, HYI, AKAP8L, OR4C15, LDLRAD3, CD68, RELCH, SEMA3A, CIZ1, RBMXL3, CLEC14A, DCAF12,
DYNLL2, CCDC102B, OR51L1, THNSL1, ADGRF5, TRPC6, LRP1B, ALOXE3, ORAI2, FRMPD1, PROX2, RASD1, SIGLEC6, BOLL, LRRC46, LONRF2, CLCNKA, OR2C3, LCNL1, GLRB, MATN2, ATP4A, ZNF578, KLHL13, IL7R,
HDGFL3, SLFN5, VAX2, SEL1L2, GLI4, HOXB9, GBP4, KMO, FAM193A, HSD11B1L, KLRG1, OR4D11, KBTBD7, GZMA, CLCN5, USP24, ANTXR2, DNAH14, ZNF439, SPATA12, HSDL2, TRPV4, PLCL2, NUDT10, CNDP2,
MROH7, TRIM67, PEX13, GCNT4, ZNF600, CLGN, PAIP2, ATP2A1, TRIM59, MTFP1, OTP, DHRS7, PCDHB10, SOCS6, ST7, TNNC2, PPIC, WDR76, MANBA, IP6K2, ZNF451, ARHGEF10, HMGXB4, CFAP184, CPA4,
ATXN7, CYREN, CRMP1, KLRF2, GABRB3, MPPED2, CEP15, GXYLT2, ESM1, RNF32, KRTAP3-2, PTPN13, HSPB1, PANK2, OR2V1, LDLR, TIMD4, NEU2, CNTLN, TTPAL, GPR15LG, TYW1, CUL4A, CCDC148, MADCAM1,
OSGIN2, ZUP1, UBN2, ANKRD34A, RNF135, LYPD6, HEY2, MFSD1, LIPC, TPH1, STRA6, TDRD3, MSI2, MC3R, NR5A1, HABP4, ZNF311, ZSCAN5A, ZP1, SOCS1, SLCO1A2, NR0B2, DEFB131A, CASP14, TRAF3IP2,
LARP6, SYT1, TMC5, TMEM254, SLC4A1AP, SLC35B3, DENND5B, RHOV, SH3TC2, YWHAG, FRYL, EDNRB, TMED4, BIK, MLLT3, ATP5MK, TRIM47, VGF, PTP4A2, SFXN1, SNRPN, CALCA, CYP24A1, TRIM31, SIGLEC10,
KALRN, SEMA7A, PITX2, KDM4C, RCBTB1, LRRC3, AQP1, ARRB1, SERPINB12, CLIP3, OR9A4, CCL1, SAV1, AP4B1, GORASP2, SLIT2, NLRP10, IL18, CHRDL2, UBXN2A, CCDC122, GNAT2, CRP, BRD3, RASL11A,
TEX14, OR2L2, SRSF4, TMEM255A, LRRC42, NIPAL2, LMO2, LRRC8E, STYXL1, SLC16A4, CNOT6L, LMOD1, CCIN, BBIP1, NLGN2, TXNDC5, POU4F3, SUMO3, MS4A6E, ROPN1L, ZNF101, USP13, ZNF646, EPHB1, PCDHGC3,
ATF6, NHERF1, ADPRS, FKBP11, ZNF266, SBSPON, SDCCAG8, ZNF550, C20orf173, TRIM15, SCN4A, PSAT1, KATNIP, NEBL, ZNF442, DCHS1, SERTAD4, TMEM212, OCIAD2, FGF23, WFDC6, TAFA2, YY2, KRTAP23-1, NEU1,
SYBU, SERPINA3, PNPLA4, TRIM49D1, COL8A2, MMP3, ZMYND11, SLC32A1, PLPPR5, GPR22, OPN3, TRIM6, CEACAM3, LRRIQ4, ALKBH6, PIM2, PRKCSH, LGALS14, LIMS2, ADAMTS13, OR6C65, SDC4, C8B, ELOA2, PRDX5,
TCEAL8, PPARGC1A, WASHC5, RAB11A, HK3, GPD2, OR5M11, FNBP1L, NCKIPSD, SGSM3, NNMT, NDEL1, TGFBRAP1, MYL3, SLC1A4, GALNT4, ATOSA, GSTM4, ZNF766, ZNF471, CHPT1, LGALS16, CHRNA10, CACNA1E, SLN,
DOCK4, QTRT2, SMPDL3A, MYB, NRXN2, ERN2, HLA-E, FASLG, SPRR4, WDTC1, CATSPER2, CDH23, OR52I1, TAS2R14, KCTD5, SGCZ, TRPM4, KCNIP4, NCKAP5L, NFE2L2, MYPN, IER3, DPM1, SLCO1B3, YTHDC2,
SOX13, DAB2IP, CNIH1, SOS1, ACOD1, SERP1, CREB3L2, UBFD1, SAR1B, MYO1D, PPP1R18, OR5M9, KIAA1210, ART4, SPIC, MTUS1, LCTL, LYRM1, SULT1A1, CDH24, MAFA, FN1, NIPSNAP3B, HOXD1, APOBEC3B,
WNT8B, MAGEB16, YIPF2, NR4A3, RGS3, KIFAP3, GRM7, TAS2R38, GSTT2B, SLC5A4, RNF128, NUDT19, CPZ, KRT9, SLC10A5, CEACAM6, GRIP1, CFAP77, KCTD3, SCAF8, C19orf18, SLC25A19, TAB1, SIGLEC9, RABL6,
MYO1F, ABHD2, POFUT1, KCNQ5, CEACAM21, ANKRD34C, TIFA, ZNF354B, OR4K17, DCANP1, PBX4, LRRC40, LYL1, ITPRID2, CASP6, REX1BD, RBM15B, ITGA9, MEIS1, KRT80, SPMIP7, TRAM1, SLC9A7, HMG20A, ULK3,
BCL6B, CHIC2, H2AC25, HLA-DPA1, SLC25A13, CTSW, LRATD1, ANO5, MARK1, MARCHF9, ADM2, PMCH, BEX2, PDHA2, LRRC8C, NIPA1, POU1F1, ELMOD3, ADAM23, C6orf52, PIWIL4, ZNF181, RAVER2, HPF1, MS4A6A,
KIF5B, SDHAF1, KCNA5, FBXO33, SLC25A43, ZNF566, CALR3, PLA2G15, LDB1, DCBLD2, TTC12, DPM3, BTN3A1, S100A13, MSRA, MAGEB18, FBXO25, TIMP1, LGALS13, ATP9B, SNN, CDKL5, SLC34A1, PARPBP, GRHL3,
FZD9, CCDC9B, SPAST, ZNF331, ZMIZ1, THBS1, STAT5A, MS4A3, DPM2, VAV3, MORC2, STUB1, ZNF75D, CUL4B, BTBD10, METTL5, SETD7, DSCAM, PROCA1, OR4D2, GNB4, PLPP1, SLC25A41, TFF2, F8,
VGLL4, PTMS, COL18A1, ZNF280B, MDGA2, TDRD5, PDZD8, SLC44A5, MKI67, MTCL1, CBFB, IRGQ, CPPED1, TBC1D32, RNASE9, IFT25, MCTP2, RGS21, RHCE, HVCN1, ZNF79, LRRFIP2, ROBO2, ELOVL5, ZNF148,
OR5D18, SHISA9, PI4K2B, TUBA1A, HIPK3, LST1, RARB, SEMA6B, GADD45G, ITGA6, ZNF614, KRT3, LIN9, PSAPL1, GNAO1, TAFA1, GAPVD1, FOXF2, SP100, PLAGL1, PIWIL1, CEACAM16, STKLD1, ZC3H12C, APBA1,
AHNAK2, PAPSS2, CD34, AIG1, WNT10B, PSMF1, PRDM6, ANXA3, CDKL2, TMLHE, CDH9, FLT1, CER1, WNT9B, MBIP, KCNE3, MANF, SVBP, STXBP2, H4C13, DNAJA4, MUS81, PCGF6, KLHL40, NPW,
IGLL1, MFAP4, TNS3, DERL2, RANBP10, TCEAL1, VMA21, DUSP9, MINPP1, KRT32, TOMM40L, ABHD11, PTGR3, ISYNA1, METTL2A, DLX2, HMGB2, USH2A, SCARF1, ATP10D, CRHR2, ITLN1, SUSD1, GDAP2, SLC44A2,
ZNF837, PPP2R5A, RIPK4, TMEM218, SHC1, TAS2R16, ARID4B, TMEM186, TBC1D25, TTBK2, PTBP3, CALHM1, HSPA12B, ALDH1B1, RAB3IP, EMC6, ULBP1, TMEM240, SP8, IFNAR2, GPR183, MMGT1, SMPX, NISCH, ZNF354C,
EHD4, VOPP1, RBM44, DYNLRB2, TRHDE, CYP2S1, PLAC1, PCDHA2, TOMM20L, MYO16, COL6A6, DST, NUP210, PIGS, SPATS1, PRLHR, ERMARD, HOXC10, OR2T35, SYNPO2L, ADGRG4, OR6Y1, PSG2, ARAP1, CTRB2,
GDAP1, ZMYND8, SHBG, PHKB, TRMU, CYP11A1, SPHK1, DNAJC10, JOSD1, RCN3, EMC9, DYRK3, DNM3, BIRC3, LRRFIP1, SYNGR2, M6PR, CMC2, IQCK, ROM1, ARSL, PCSK2, DRC11, MGST2, CEACAM1,
PIGP, ZNF19, ITPRID1, CR2, TMEM38B, DTNBP1, ZNF568, IRX4, SLC67A1, XYLB, SCP2D1, SNX2, MAP3K11, DLGAP4, PODNL1, LACRT, SERPINB4, PXMP2, SMOC2, VASH1, C1orf116, TCTN2, FAM161A, FRK, MME,
MMD, ZNF575, DNAAF9, PCSK9, EVC, SLC38A2, AMH, TBX15, SLAIN2, EVI5L, GLA, STAG3, OR5T2, TEX2, PRCD, C11orf24, CADM2, RALB, KIF6, SIGLEC15, NKX6-1, CDR2L, CCL8, SIRT3, TMEM204,
MSN, SYCN, MXD1, POMGNT2, CLEC4E, ORAI3, RBMXL2, MYLK4, ETV4, WIF1, TMPPE, RD3L, CHD3, LMOD2, FCER1G, ZNF610, RAB2B, OMA1, ZCWPW1, RIMKLA, ATP1B3, HLA-DPB1, TMX3, OTUD6A, GIPC3,
IZUMO3, SERPINB3, RSPH14, GPR156, GCSAML, TMEM231, FBLN7, CYP3A5, FAM43B, ZNF251, FBXL16, NTNG1, ST6GALNAC2, IGF2BP3, MPHOSPH9, HNRNPDL, CENPQ, XPA, H2AC11, H1-0, STYK1, NEIL2, PI16, SETD2, DEAF1,
NR6A1, BOC, PARP8, ARL8B, KLK3, CEP76, SELENOW, TMCO4, RHOF, CCDC50, EML4, DBT, IFI44L, PALLD, STARD9, UPRT, GPR101, SECISBP2L, GAPT, HOXB2, RBM11, NIPBL, CNIH3, USP4, ZDHHC15,
CD300LD, AKR1D1, HOXB13, IP6K3, MAP7, NHLRC3, CLEC1A, KIFC2, OR5W2, PABIR2, NUDT13, RAB4A, CAVIN3, ESRRG, PLA1A, LIME1, NUDT7, SPAG7, KRTAP5-5, RAG1, ZNF619, C17orf58, BMP2K, CCDC169, SMARCD2,
PDZRN3, MELK, OR5M3, CFAP69, ANKRD1, TTLL4, TMX2, HLA-DOA, ZKSCAN8, MARCHF11, DHX32, RC3H1, PDS5A, LYSMD2, GATA1, ZEB2, H3C11, KLK2, KRTAP19-2, GOLM1, RGS2, CCRL2, HTATIP2, TMEM171, PCDHGB6,
SCGB3A2, CD40, SPAG4, OR52M1, MIMS2, B3GALNT1, LNPEP, SLC38A11, TWF1, SIAH2, GAD2, MAMDC4, RUFY1, KLRC3, TAC4, RDH14, ZNF334, PCARE, DENND6B, ZBTB41, NEK8, WNT2B, GALNT15, TRIQK, USP47,
RNF220, ACMSD, BCAP31, NUDT9, DDB2, CARD6, ZNF544, ABAT, QPCT, TRAM2, SLC39A10, GGCX, CTXN2, TLCD4, FRA10AC1, CLK2, MSMB, GLTPD2, H2BC14, UBXN6, ADCY2, C16orf46, TXNDC2, NPHP4, MYO9B,
METRN, OR51D1, GNPDA2, SRPX, BPHL, SPTLC3, JAK3, GABRA2

Gene set: HEL9217
Link: https://depmap.org/portal/cell_line/ACH-000005
